vanadates
Homo sapiens, Harmonizome dataset Phosphosite Textmining Biological Term Annotations

Set type: biological term
Association: protein-biological term associations by occurrence of biological term in abstracts of publications describing phosphosite on protein
Measurement: association by text-mining

Genes (79):
ABI1, ADCY6, AKT1, APP, ATP1A1, CAV1, CAV2, CBL, CD19, CD33, CD5, CDK1, CEACAM1, COX4I1, CTNNB1, CTNND1, DAG1, ERBB2, FGFR4, FOXO3, GCSAM, GRB10, GSK3A, GSK3B, GUCY1B1,
H3C1, ITGB4, ITK, JUN, KCNA2, KCNH2, KCNJ2, KCNJ4, KRT8, LILRB2, MAP3K11, MAPK1, MAPK10, MAPK14, MAPK3, MPIG6B, MPZ, NFKBIA, NGFR, NOS2, NOS3, NPHS1, NTRK1, PDGFRA, PDGFRB,
PDPK1, PECAM1, PLD2, PRKCD, PRKD1, PTK2, PTPN11, PTPRA, PXN, RAC1, RAPGEF1, RELA, RHBG, RMDN3, RPS6KB1, SGK1, SH3BP2, SLC25A4, SLC4A1, SNCA, SORBS1, SPRED2, SPTAN1, SRC, THEM4,
TRPV1, TRPV6, VAV1, ZAP70
